Organism: Homo sapiens
Source: Enrichr library Rare Diseases GeneRIF ARCHS4 Predictions
Set type: genes associated with a disease
Resource: https://www.ncbi.nlm.nih.gov/gene/about-generif

Genes (200):
ABCA5, ABCA6, ABCA9, ABCC8, AC008072.1, ACOD1, ACOT11, ADAM32, ADAMTSL3, ADCYAP1, ADORA2A, AKR1B15, AL023806.1, ALPK1, AMPD3, ANKRD36BP2, AP002962.1, APOL2, APOL4, APOL6, ASB3, ASB4, ASPA, ATP10B, ATP9B,
B4GALNT2, C4BPB, CCDC122, CCDC125, CCDC169, CCL3L3, CCR5, CCRL2, CD274, CD40, CFAP69, CFLAR, CHP2, CLN5, COXFA4L3, CPEB4, CPN2, CPQ, CRYBA2, CXCL3, CYB5R4, CYP3A5, CYP46A1, CYP4V2, DDHD1,
DENND4A, DRAM1, DTX3L, DYNAP, EFCAB6, EPPIN, ERO1B, ERVW-1, FAM228B, FAM241A, FAM47E, FBXO15, FCRL5, FLVCR2, FNIP1, FNIP2, FRK, FXYD2, G6PC2, GBP4, GCH1, GLIPR1L2, GPR132, GPR84, GSTO2,
HADH, HELB, HHLA2, HLA-DQA1, HLA-L, HSD17B2, HTN1, HTN3, HTRA4, IAPP, ICAM1, IER3, IGFL4, IL10, IL1B, IL1RN, IL27, INO80C, INS-IGF2, INTU, IRAK2, KCNE4, KCNK3, KCNV1, KIAA1328,
KIF13B, KMO, KYNU, LACTB, LDHAL6CP, LILRB4, LILRB5, MAFA, MAPK13, MCF2L2, MIPOL1, MMP19, MRO, MSC, MTRFR, MYLK3, MYORG, N4BP2L2, NEURL3, NFKB1, NIPAL4, NOPCHAP1, NXNL2, OASL, OLA1P3,
P2RX4, PDE4DIP, PFKFB2, PFKFB3, PIM3, PLAUR, PLD1, POTEC, PTEN, PTGS2, PTPN3, PTPRN, RASL11A, RBM47, RDH16, REL, RGL1, RILPL2, RNF19B, RP11-455G16.1, RP11-749H20.3, RPAP2, RRAGD, SAR1B, SCG5,
SCGN, SCIN, SERPINB2, SFT2D2, SGK3, SGPP2, SLAMF7, SLC30A8, SLC46A3, SLC47A1, SOCS3, SOD2, SPATA6L, SPTLC3, SQOR, STARD8, SUCLG2P4, SULT1B1, SUSD6, SZT2, TCAF2, TEX35, TEX9, TIGD1, TMED6,
TMEM106A, TMEM182, TMEM212, TNFAIP8, TNIP1, TNIP3, TOGARAM2, TPH2, TRAF1, TRAPPC3L, TTC7B, UNC80, USP12, WHAMMP3, WI2-1896O14.1, WTIP, XAF1, ZC3H11D, ZC3H12A, ZNF280D, ZNF37A, ZNF471, ZNF670-ZNF695, ZNFX1, ZSCAN30

Set: Primary cortisol resistance
